trimethylamine receptor activity
Macaca mulatta, Gene Ontology annotations

Combining with the biogenic amine trimethylamine to initiate a change in cell activity.

Identifier: GO:1990081
Parent terms: is a trace-amine receptor activity
Aspect: molecular function
Evidence codes: IEA electronic annotation

Genes annotated directly (1):
- TAAR5 (trace amine associated receptor 5): enables, IEA
